# creatine-phosphate biosynthesis

Organism: Homo sapiens
Source: Biocyc, Enrichment Map gene sets

Genes (4):
- CKB (creatine kinase B)
- CKM (creatine kinase, M-type)
- CKMT1B (creatine kinase, mitochondrial 1B)
- CKMT2 (creatine kinase, mitochondrial 2)

Identifier: PWY-6158
